microRNA set: GO0010518 positive regulation of phospholipase activity
Species: Homo sapiens
Database: miEAA, miRWalk GO mature

microRNAs (18):
hsa-miR-1-3p, hsa-miR-100-5p, hsa-miR-10a-5p, hsa-miR-124-3p, hsa-miR-125b-5p, hsa-miR-133b, hsa-miR-155-5p, hsa-miR-16-5p, hsa-miR-181b-5p, hsa-miR-186-5p, hsa-miR-19b-1-5p, hsa-miR-205-5p, hsa-miR-26b-5p, hsa-miR-296-3p, hsa-miR-30a-3p, hsa-miR-424-5p, hsa-miR-744-5p, hsa-miR-99a-5p
